Organism: Homo sapiens
Source: ChEA3 tissue library, fibroblast
Content: genes co-expressed with the factor in samples of this tissue

Co-expressed genes (300):
RBM17P4, RP1-69E11.3, SDHDP2, RAP1BP2, RP11-727A23.8, NEFH, RP1-21O18.3, PIRT, RP11-762H8.2, NEK3, FAM133B, PKN2, ZNF197, XRN1, GNB3, C2CD3, SLC25A35, MAP4K2, RP11-480I12.2, CFHR4, SRD5A1, KMT2C, TXLNGY, COQ10B, NEFHP1,
TTC21A, AC024082.4, LDHAP2, ZRANB1, PCDHA13, TENT4B, ATP5PDP4, MTMR9, LYG1, INA, PCM1, R3HDM1, RAB11FIP1P1, SYF2P1, TTC3, AC008850.3, VCPIP1, RP11-64K10.1, HRH1, SPRN, ZNF90P1, RIF1, AP000769.1, LYST, HMGN2P40,
DGKH, PPIP5K2, AHI1, CCDC186, RPL23AP23, DST, TIMM9P2, RPL4P6, TRMT10C, ACAD10, RP11-760D2.13, ZNF451, ASH1L, NCEH1, SLC52A3, SCHIP1, INTS4, RC3H2, NEMF, TAS2R14, REST, VAPA, POLK, SCLT1, ZSCAN30,
TM2D2, NF1, SIGLEC16, AGO3, PTPN4, MSL2, GOLGB1, ATOSA, NEDD4, ZNF425, PPIAP7, GOLGA4, MED17, TBC1D12, LINC00680, VWA5B1, LECT2, GAPVD1, ZDHHC17, SCAF11, PHF20L1, COA1, KLRC1, C17orf78, LSG1,
UBA6, LNPEP, TMF1, IFT38, CYP2W1, ZNF814, CHD9, RP11-730B22.1, DNTTIP2, KANSL1L, DDR2, KRT18P52, NBN, PTRH2, NLRP3, ABCA10, FGF14, RNF139, HDAC8, SLC51A, EVI5, AKAP9, RP11-307A17.2, ANKRD36, ADAM32,
BMPR2, TIGD5, SLC16A7, ANKRD20A3P, AP4B1, ANKRD20A8P, LCOR, PPP1R12A, ZNF562, TRIM23, NOTCH2NLA, NFKBIZ, ETF1P2, FER, IMMP1L, AGAP5, PPIL4, TRAPPC3L, CCDC144BP, RP11-484L7.2, CTD-2200P10.1, STMN2, OR7E31P, BOD1L1, CEP57L1,
NME7, ZNF417, NR1I3, CCT6A3P, BCLAF1, RP11-571F15.2, UGT2B4, SMCO1, SMNDC1, OPHN1, CFAP221, CTD-2535L24.2, RP11-606M12.1, ZNF157, ZNF639, RP1-145M24.1, FLI1, ZBTB38, UHMK1, LBHD1, AC133965.1, KIF5B, CTB-159G17.3, MTND4LP1, SACS,
RGPD5, RP11-113D6.10, SFT2D2, MICOS10P3, TAOK1, CLLU1, ALG11, IBTK, UBE3A, ANKRD12, USF3, N4BP2L2, CPEB4, KLHDC10, TIPARP, FRYL, ZFYVE16, SOCS4, BCAS2P2, IDH3G, ATP5MC1P3, NECTIN4-AS1, NAIP, EEF1DP2, KIAA1586,
BMS1P1, DLC1, NUP210L, PHC3, ARHGAP15, ARID2, HELZ, ZNG1A, DIS3, NR4A3, PPARGC1B, AGXT, AC243687.1, RUFY3, RPL29P14, LMNTD1, GUCY2GP, NCOA7, DBIL5P2, CYP2B7P, LRMDA, LSM8, UACA, NBPF20, GCC2,
NAV3, MBD5, BCAP29, RP11-454F8.2, SAR1B, GNPDA2, TAS2R19, DNAAF1, ERICH1, MAPK1, YAF2, C1orf146, EYS, RP11-578O24.2, RGPD6, AC004824.1, AC004824.2, RP11-195C7.2, RALGAPA1, MYLK3, BDP1, SNTB2, TYW5, FNIP1, IGHVII-30-43,
CYP4F12, ZNF407, CFAP69, AL645728.1, ZNF654, TOGARAM1, TNFSF14, ENTPD3, CR1, MIPOL1, WASHC4, USP15, AL691477.1, BLOC1S6, AL132640.1, RPL23AP34, SSR3, AL590235.1, ZNF808, XIAP, TIGD1, GRIK2, TET2, TMEM182, MAGEB10,
AC006461.2, NFAT5, CEP164P1, ADAMTS6, HYAL4, MYO1F, SLC38A2, AC017081.1, AC017081.3, KLHL28, PAK1IP1, NUP42, RGPD8, TBC1D8B, PLCB1, PDGFC, CDK6, AC090154.1, KANSL2, IL1RAP, RB1CC1, SRGAP1, CPLANE1, LIX1L, BRD10

Transcription factor: ZNF800 (zinc finger protein 800)
